# Mast cell, Gastrointestinal tract, Gastric Adenocarcinoma

Organism: Homo sapiens
Source: CellMarker 2.0
Tissue: Gastrointestinal tract
Condition: Gastric Adenocarcinoma

Marker genes (1):
- CPA3 (carboxypeptidase A3): experiment (PMID 32532891)

Cell Ontology: CL:0000097
Papers: Dissecting transcriptional heterogeneity in primary gastric adenocarcinoma by single cell RNA sequencing. Gut 2020 (PMID 32532891)
